Set: RNF2
Organism: Homo sapiens
Source: Harmonizome dataset ChEA Transcription Factor Targets
Set type: transcription factor
Association: target gene-transcription factor associations from low-throughput or high-throughput transcription factor functional studies
Measurement: association by data aggregation
ring finger protein 2. Polycomb group (PcG) of proteins form the multiprotein complexes that are important for the transcription repression of various genes involved in development and cell proliferation. The protein encoded by this gene is one of the PcG proteins. It has been shown to interact with, and suppress the activity of, transcription factor CP2 (TFCP2/CP2). Studies of the mouse counterpart suggested the involvement of this gene in the specification of anterior-posterior axis, as well as in cell proliferation in early development. This protein was also found to interact with huntingtin interacting protein 2 (HIP2), an ubiquitin-conjugating enzyme, and possess ubiquitin ligase activity. [provided by RefSeq, Jul 2008] (NCBI Entrez Gene Database, 6045)
Link: http://www.ncbi.nlm.nih.gov/gene/6045

Genes (1795):
TRIL ARG2 FGF19 CNR1 SHOX2 B3GAT2 MAFA TSHZ3 RASA3 COL4A1 TBX4 ANGPT1 INKA1 GAS6 SNAP25 TFAP2C OLIG2 BMPER PTPN5 ATP5F1C KIF21A CLIC6 RSPO2 GRID1 EDN1
LNX2 GRB14 PTX3 PBX3 RAP2B PXDC1 SIX6 PPP1R3B ESX1 SMAD3 IRF8 FRAT1 OLFML2A DUSP4 PSMB5 DPP10 NGEF ADM GATA2 B4GALNT2 MAB21L2 ABHD6 VSX2 FZD3 GDF6
H2BC13 TMEM179 CCPG1 AHSG NKX2-3 EBF1 ADAMTS19 NKX2-5 NEFM PKP4 ITLN1 H2BC9 GRIK2 LGALS7 SMO BACH2 TNFSF9 SNTG1 CERK GFI1 H3C11 ASCL1 MYO5B SGK3 CRHR1
PKP1 SCRT1 CDH20 FOXD4 NIBAN1 BTBD9 GP1BB LRRC7 RPRM CD244 RGS2 BAG2 H2AC1 SHANK3 PCDHGA2 NRK TBC1D1 ADAM32 IRX3 INTS7 CA2 SRD5A2 IRF5 SHISA3 C9orf50
TIGD5 GRHL2 IGSF23 MAPK11 NEFH IL15RA TMCC3 NKX6-1 BARX2 SOX13 HSPA1L EIF4G3 MAB21L1 TUBGCP4 LPAR3 FOXB2 MDGA2 NRP1 LRP8 KIF17 H2BC15 SCUBE2 TUBG2 CDK14 PELI2
DLX4 RIPK2 C9orf43 PDE10A NTRK2 KCNG3 DGKG NR4A2 FGFR2 SEZ6L CDX2 HDGFL3 CAVIN3 TIFA BMP7 HS6ST2 SIM2 SLC5A1 ABCA3 ST8SIA4 SAMD4A LRRTM3 TNFAIP2 HOXB13 LANCL3
BHLHE41 CALHM6 PCDH11X SLC30A10 WNT3A RIPPLY3 IGF1R UQCC2 HNF1B HCN4 SOX30 PHF6 H1-4 PLCE1 H2BC6 KCNK15 CGAS TMEM50B SLC25A31 NTRK3 PARP12 INSM1 SNX8 KIN CNTD1
TMEM70 JPH3 HOXA6 EPHA10 TAL1 HEY1 EPHX3 SLC7A8 C1orf115 CACHD1 CALHM1 EFHD1 DOC2B IRF2 FOXO6 DRGX ARHGAP10 NTN4 PRSS3 RGS20 ASAH1 HDHD5 ZNF579 PAX5 SLCO2A1
AGPAT1 NEUROD2 LGR5 CAMK2D TBXT RRN3 HSPA1B HOXB3 PTGER3 SOWAHA PRDM1 POU4F2 TCF3 NEUROD1 SOX11 CNTNAP1 UNCX SMAD6 NEFL WNT3 ARSI GFRA4 GOLIM4 PPARGC1B DUOX2
ST8SIA6 TEC RELN PDYN ADORA2B ZBTB7C ATP1A3 PLOD1 USP1 TMEM164 FOXE3 SPRED1 PHOX2A CYP27B1 CAMK2N1 CADPS2 AP3S1 NR2F2 GABRB1 HOXC5 DIPK1C SSTR1 CACNG4 HTRA4 NRXN2
HOXB1 H4C12 SIX1 GATA6 RHOBTB1 LRIG1 FOXE1 FRMD5 TMEM267 RASL10B BRMS1L SP9 FGF9 ADAMTS7 PLAAT5 MEOX2 HOXC11 FSTL4 NFIL3 INHBB SOX8 SLC38A4 ROBO2 UBB RASSF2
HOXB6 CACNA1E AKR1B1 EGLN3 RASD1 BRINP3 GNAO1 TMEM215 GPR88 MAT2A WDR27 TNFRSF19 ORAI2 RASL10A HMGA2 ARHGEF17 FOSL2 OVOL2 ZIC5 P4HA2 H2BC3 TFAP2A WNT10A AFAP1 TMEM185B
SOX7 MGLL WNT9B ADGRB1 ARSB KIF5C KIF21B NMRAL1 TMEM131 VAX1 VAX2 TBX15 SLC43A1 SLC6A5 DMRTA1 SOX9 TDRKH BARHL2 VOPP1 DENND11 ZCWPW1 TRA2A MICU2 NR5A1 PCDH10
COL14A1 PTPN18 ENPP1 RSPO3 PAPPA ATP11A PAG1 ID4 FLRT2 PKDCC GBX1 SCUBE1 GDNF ATOH8 VWC2 OLIG1 VGF FAT4 CRADD SCARF2 POU3F1 CLDN23 PRR5L SOX17 AOX1
SLC2A10 OLFM2 IRS4 TRPC4 EFNA5 GABBR2 SEMA3F ESRP2 ARHGAP20 KCTD8 SCD TMEM229A FOXA2 MARK3 GABRA4 EPB41L4B L3MBTL3 CPEB2 NOL4 LARP1B CHST15 RBFOX1 SGCE TRPC5 BMP1
COL19A1 CACNB2 EMID1 COLGALT2 SIDT1 CRYBA2 SLC6A4 TCL1A H2AC6 RET CETN3 DCBLD2 GSC2 ELFN2 LHFPL3 UBE2J1 KCNK12 CPEB1 CPNE7 CISH SIAH2 SNX33 AEBP1 SLITRK2 DNAJB3P
GJA1 CACNA1I LTBP2 DLK2 MPDZ NRN1 CLDN11 PTPRT HSPA4L FXYD1 HSPA2 CHSY3 COMP ADGRL3 LMBRD1 CADM2 IFNLR1 NPAS3 CCNO NPNT KCTD1 CRLF1 ZC3HAV1 APPBP2 ADCY2
CSMD1 TBX2 ONECUT3 KLRG2 TCF21 SYT6 SLITRK3 FOXD3 CBLN1 NPR1 H2AC11 CHRNA5 DUSP6 CCDC125 VASH2 OTP HAPLN4 KCNF1 SMARCA2 PABPC4 ATXN1 HOXB9 ADCY1 ADAMTS1 PPP2R2C
HACD2 GABRA1 COL2A1 GRIK1 VCAN BAHD1 TPM2 PCDH1 HR DKK1 H3C4 CACNA2D2 LATS2 NKX1-2 NTNG1 DDAH1 PDLIM2 H3C2 GRM7 KDR RFX4 NCAM1 FGF16 SASH1 ADCY9
KIAA1549L RSPO1 OTX2 PDGFB NKX2-8 SALL3 CRISP2 WNT7A APLN NELL2 GRIN2C MAGI3 HOXA4 C1orf146 NFKBIZ IRX5 ACVRL1 FGF3 GPAT3 UBE2Q2 NFIC GALNT17 CYP24A1 LARGE1 GAD2
MAP6 ITPKB SLC24A2 THBD ASCL2 ZMAT3 GRAMD1B PITPNM3 MLF1 RND1 HOXA3 RGS9BP ECEL1 PKNOX2 GUCY2EP C11orf87 NUDT11 SLC1A2 HRK FAM110C ADAM30 CLCN3 NDUFA13 FOXG1 CDH13
CACNB3 YBX2 DMRT2 YAF2 SYCP1 CPED1 MKX AQP5 EDNRB GAB1 NKD1 ADRA2C HLX PARM1 TMEM178A RIMS4 SFMBT2 HS3ST2 KCNJ2 CDC50B BCORL1 TACO1 SRMS SUPV3L1 ADAMTS5
SATB2 GDF10 EPHA6 CYP19A1 SPIDR NAPRT RREB1 MPP4 MAF ESRP1 SLC1A3 ZBTB46 BMP6 CTDSPL ACAT1 TGFBR2 ATP8B1 H2AC4 MPP3 FOXF1 EGLN1 PRKAR2B CCDC177 LRATD2 TRIM47
FOXQ1 SLC39A8 ETS1 ANKRD34A MYRIP NFIX KCNA1 BIN1 ERLEC1 MIXL1 DACT1 DLL1 SUSD6 IRX1 FFAR4 LRAT PAK5 GPC3 EPHB1 FAM171B WNT9A SYT10 TLX2 SEMA5A KBTBD12
ADCY8 MLXIPL SGPP2 PCDH17 GATA3 LYPD6B TBX1 WRAP73 GLRX2 GALNT12 PENK SERPINE2 STK32C SCN5A ABCG4 RRP1B MMP15 SERTM1 KLHDC8A CITED4 PPM1E SPATS2L RAX CAMK4 RPUSD4
RAB43 LOXL1 CAMKK1 PLLP DPYSL5 USP3 HOXD11 PAX7 RYR2 HOXA13 PYGB TANGO2 HHIP H4C4 GALNT3 GALR1 NPAS2 P2RY1 CDH22 LONRF3 FOXD2 TNRC18 CNIH3 BCL11B RHBDL3
FOXC1 ADGRA2 GFRA1 H3C3 TLX3 ZDHHC14 CLCF1 FAM78A CPNE5 SEMA3A NCS1 PRKCE C1QL1 SOBP HOXB5 VAV3 DLX3 GFOD1 AFG3L2 PROKR2 CDKN1C LBH HLA-A SLC32A1 MSC
RGMA EFS PTPRS SLCO3A1 LPL PTPN13 CSGALNACT1 RNF220 CUEDC1 DUOXA1 EDIL3 RRS1 GSX1 PAX1 DKK2 MAP3K21 FKBP6 THPO TBX5 SKOR1 SEMA5B ARX KCNC2 AUTS2 NEUROG1
CXCL12 SFRP2 FLT3 BMP2 PCDHGA10 RPS6KA4 NPTX1 PPME1 LRRN1 TUFT1 SYPL2 NOTUM LMX1B PCDHGA11 NHLH2 NETO1 COL27A1 PPM1M MRC2 POPDC3 HOXD8 RBP4 PTPRU SH3PXD2A SHISA2
SFRP1 COL15A1 STX4 ADAMTS2 CDH3 GRIN2A PHTF2 H2AC12 TAL2 MAFB FLNC TBR1 HTR1B SP8 ATP7B JUN CLSTN2 KEL CITED1 SCN7A KCNA7 IGF2BP3 NPR2 RTN4RL1 TMEM116
ZNHIT3 SOX4 KCNK4 PHLDB1 IRX6 WNT2B ADAM11 PCDHGA8 H2AC25 PCSK1 WNT6 CLMP PMP22 CABLES1 CRTC3 SLC16A2 OVOL1 GADD45G CD14 MDC1 MARCKS SHROOM1 CCR10 OLIG3 LFNG
FZD1 CD83 CEP57L1 LHX5 PAX8 B4GALNT1 NKX2-6 TMTC1 KCNK13 DSCAML1 DDX17 GTF2IRD2 WNT5A HOXC10 SMOC2 STK10 NR6A1 GP5 MAP3K5 NPY TMEFF2 FDPS PSTPIP2 ESRRB CHD3
PURG DPYSL4 OTOP1 EGR2 PRRX1 NKX3-1 ADAMTS8 ATF3 HAND2 NOTCH1 SEMA6A SETD7 VSX1 HLA-DRB5 FNDC3A GSG1 CD70 CLOCK TGFB1 OSR2 PARP8 PPP1R1B REM1 BDNF KAZALD1
SOX1 ABTB2 HOXA11 FGFR3 CREB1 CYP26A1 PDGFRA DACH1 IL20RA CC2D1B HIC1 TMEM108 MMP16 CCND2 PCSK5 PPP1R9B SMARCD3 GALNT14 GATA4 ZNF536 ACTR3B NUP50 PITX2 KCNA6 PEG10
LMX1A DUSP7 PDE3A LHX9 MEIS1 RCSD1 HOXC6 COL25A1 NXN PCDHGC3 HPSE CCR9 ISLR2 FOXC2 TAF9B ICMT LMO2 SNX9 LRFN5 FIBCD1 TEX12 AJM1 PLXNC1 CD24 HOXC9
HPCAL4 APOBEC4 ZBTB16 FOXB1 SDK2 TRIM9 ALX3 BARX1 DHRS3 PAX3 GPRC5B DCBLD1 RRAGD TDRD1 GTF2F2 HOXA7 GRIK3 HES2 CACNB4 CORIN SEMA3E STRIP2 CERS1 IER5 OSMR
BOC NEBL SYNM SLC4A4 OBI1 HOXB8 GSC ALCAM PTF1A COL12A1 SCN4B SCAI ZHX2 COL4A2 FZD8 PCDH18 KCNK9 H4C11 COCH TGFB2 DMGDH PHLDA2 PITX1 MMP27 USP25
NOG SNAP91 PAX2 BAMBI FHDC1 FEZF2 FZD7 INA ASTN2 PCED1A MEGF11 NTF3 FAM131B RAB20 H2BC27P PIANP SSBP2 KCNMA1 SH3RF3 ARHGEF28 CDH11 AR OAF APOF AIF1L
HPS5 PITX3 MYCL EN1 PRAP1 KCNQ1 RXFP3 LEPR FADS3 APOA1 IDO1 H3C10 ANO1 NKX2-2 GPR157 LIN7A IGFBP5 GAB2 PCDHGA12 RAB3A FOXL2 DDIT4L APP CDK5R2 HOXB7
ZFHX4 GBX2 LBX1 PAX9 WNT16 JAZF1 PRKCH SATB1 SOX3 TGFBR1 RTN4RL2 FXYD7 INTS15 ABCA1 SNAI2 TRAF4 HOXB4 SNX6 ZFPM2 IGSF21 SLC30A2 LRRC75B BMI1 CXCL14 ST8SIA2
PMAIP1 KLHDC1 STXBP5 HOMER2 SLC9A2 GALNT6 HIVEP2 CAPN2 ANKRD33B HAS2 FAM217B LTK CBX8 FRZB ECPAS WRN NPAS1 RUNX1 BHLHA9 SP5 LMF2 NKX3-2 C1QL3 FRAS1 DNAJC22
RUMY1 SNPH GPRC5C SIRPA AP1B1 ZBTB24 AK5 RIPK4 HS3ST1 IGDCC3 SYCP3 GDF7 ZNF467 ALDH1A2 ANKRD13A PRKG2 PTGR3 ST6GAL1 GNAS LOX BCL2L11 PDE4A SOX21 PLSCR4 FOXL1
OPCML HSPA1A SPSB4 HMG20A KCNA3 OCLN TAFA4 CEBPA HOXC4 EMILIN2 RNF2 HOXA1 ADRB1 NKX2-4 SERF1A CWH43 PDE3B CCER1 FAM181B EFR3B OTX1 DMRT3 ONECUT1 FOXF2 SORBS1
GNAL ABCA4 GDPD5 PDIK1L C1QL4 SHC3 CLDN3 SHE GSX2 EID1 NXPH1 EVX2 PCDHGB5 OR7A17 VGLL2 WDR20 MYH8 UCN FGF8 CRYZL1 TERB1 IRS1 TP73 FOSB ISL1
EVA1C H2BC17 MSH4 UST CILP2 PRKG1 RNF168 AQP11 HLF H4C2 CACNA2D3 SPOCK3 HOXD10 KCNQ3 ST8SIA1 HMX3 CALCR CIAO2A PRSS12 NPR3 NFATC1 HOXD3 HLA-DQB1 H3C1 LRATD1
PAX6 FZD10 NRROS SLC45A3 UNC5D WDR86 H2AC7 GHSR PRDM14 BRSK2 CAMK1D PRICKLE1 TFAP2D NSUN3 NPHS2 SLC35D3 AGBL2 ROPN1L TMEM151A DMBX1 ZFPM1 LAMP5 FLT4 GABRA2 HSF4
HOXD9 BARHL1 FREM2 SIX2 CLSTN1 FJX1 GMFB CELF4 SOCS1 IL6R PRKAG2 LYN H2BC12 DLL4 CTNND2 MNX1 TTC7A TRHDE TRIM50 MYNN H2BC1 MAN2A1 H4C14 H3C8 RASGRF1
MYC CIMAP1B H2AC8 GATA5 ADRA2B RASSF10 BACE2 RAB5IF SLC39A10 CTIF DISC1 EPAS1 ABHD15 PROX1 ST6GAL2 CDH4 SEL1L3 HOXA9 PCDH7 PCDH8 BCL11A ZHX1 HOXA5 HSPA5 BCL2
CA7 CYP1B1 KITLG C1QL2 E2F6 TMEM181 ADAMTS15 COL26A1 FIGN USP44 MAP3K1 CDKN2A ENTPD2 KCND2 FOXP2 CR2 CBLN2 OSR1 BHLHE23 SEPTIN5 DUSP26 LOC102723903 RORA SIM1 AMER2
FLT1 ARID5B LTC4S ZAR1 RPRML LRRTM1 AQP3 SLC22A23 LHX2 HOXA2 MYB FADS6 DUSP16 SETDB1 KCTD6 ZEB2 HMGN3 MFSD1 ZNF326 PRSS23 HIVEP3 TMEM132E TFAP2E PRDM6 EPHA4
PLEKHH3 FAM114A1 DLX2 EVA1A CACNA1H CAVIN1 PANX1 MESP1 LPGAT1 GALR3 STK39 GFRA2 PRAG1 HCRTR1 POU3F3 POU4F3 STXBP6 HOXD12 WNK2 GPR50 PRDM13 U2AF2 KIFC1 LHX1 GPR27
OSBPL6 GPR176 ALDH1A3 OPRD1 POU3F4 FZD2 RASGRF2 XRCC5 BHMT2 GPR150 ADORA1 FBXO32 TBX21 INSM2 KCNK2 RGS17 RAB6B HOXC8 GRB10 YTHDF2 H2BC8 GJC1 COMMD3 RGL3 FAM163A
PRDM8 FLI1 GALNT16 H2AC15 CNTFR CHST8 FOXD1 LOXL3 H2BC21 FAM241A ISL2 CHRD TPPP RTN1 UGT1A1 PTHLH TRAF5 RCC1 LBX2 AFF3 SALL1 GRP KCNK1 HOXB2 FOXA1
MSX1 SPSB1 GPSM2 PLXND1 CDC45 CRMP1 LEF1 EFNB2 TBX20 RAET1E LSAMP PTPRZ1 ID3 MCAM HTR1A CBX4 PHF13 ADRA1D TKTL2 SIRAL1 MCIDAS ITPKA TENM4 PDE8A PCDHGB7
NCALD SHH MAPK9 IHH NCKAP5 RHEB IKZF3 TRPC6 SLC48A1 SNTB1 PCDHAC2 GLIS3 SLC39A14 RGS7BP ITSN1 NEUROG2 LRIG3 PTRH2 GRIP1 NKX2-1 SDC1 LRRN4 TMEM132D KLHL5 EPHA7
FEV MOXD1 PPM1H ZNF521 SHCBP1L ZIC2 BHLHE40 HOXA10 ERP29 GPD1 H4C9 DMRT1 PTPRM SUV39H2 H3C7 ADCYAP1R1 PPP1R14C LRBA C14orf39 PANX2 SLC6A20 PLXNA4 FBN2 SGPP1 CFAP418
OXTR EMX2 ONECUT2 TWIST2 FGF12 DHH C12orf56 GRAP2 TESC STK31 UFD1 MATCAP1 ZIC4 IGFBPL1 ADRA1A DLK1 HTRA1 CDKN2C ARHGAP31 COA3 TDRD6 KIRREL3 GNA12 SPOCK1 PRR18
PAQR9 BCAN GABARAP COLEC12 RAB31 POLE3 SYT12 CA4 REXO2 DLGAP2 CDH8 UHRF2 NRGN ABTB3 TMEM121B CACNA1G WNT11 FBXL5 SSTR4 HES5 TPM1 ATP2B3 ALG11 DUSP2 HS3ST5
PRIMA1 ROR2 RETSAT HES7 ARHGEF26 TSSK6 LIPG MSX2 TLL1 EBAG9 IFRD2 SPON1 RPP25 FZD6 TRPV4 GRM1 TLX1 RTN4R ADCY5 VSIG2 UNC5C PTBP3 BICC1 DMRTA2 HES1
JAG1 GAS1 PLEKHG3 UBE2E1 LMO1 KREMEN2 FAM185A JPH1 TRIB2 TBX18 ZNRF2 PFDN4 PROK2 DUOXA2 MAPK12 EIF5A2 EN2 BCOR CCK MAP7D1 TSHZ1 SCYL1 WT1 EOMES SEZ6
HS3ST3B1 MSRB3 TBX3 GRIN2B ZNF503 NMNAT2 TULP1 EPB41L1 CARD10 SLC24A4 CCBE1 FUT4 TLCD4 TMEM163 PHOX2B EFNA3 ATG9B PGR ALS2 SRPK1 RGS6 MFSD2A CABP7 MTO1 METRNL
HOXD13 KL WNT7B STAC2 DIO3 PLAU AVPR1A CLCC1 RFTN1 GPC1 PCDHGA9 EMX1 ARID3C ITGB1 IRX2 HOXC12 HS6ST3 FZD4 EBF2 H2BC7 SLC9A5 CNPPD1 PTPN14 DLX5 SLC16A9
H3C6 KCNJ4 H4C6 LRRK1 NAGS ANKRD34B KCNC4 SLIT2 INKA2 ZNF280D PCDHGB3 NSG1 HTR6 H4C3 PLK5 SRSF10 TWF1 TGFBR3 LHX8 RNF150 DNAJA4 SVEP1 GPHN ACKR1 SHISA6
APOA4 NRP2 MACROD2 GPR180 CADM3 KIF1A NPFFR2 CDS1 CHRM3 LCN9 CHST7 SENP1 PRDM16 HAND1 RGS10 EPHX4 EVX1 ST8SIA3 NR2E1 ST3GAL1 EXTL1 TACSTD2 KY CAV1 C3orf70
SLC30A3 H2BC11 NT5E PLOD2 CTDSP1 NRG3 SFRP5 DAB1 RMDN2 PCDHGC5 CHST2 S1PR5 H4C1 CXXC4 ATOH1 CD1D PRKCQ ADRA2A SLC35F1 ANKRD63 LHX6 ASPNAT FGF5 CDH2 UBTD2
IGSF11 DOP1B HS3ST3A1 SLC33A1 TFAP2B GAP43 PGD SP7 WNT10B UNC13B BMP4 LRRN2 LRSAM1 GAD1 PEAK1 KLHL14 DYNC2I1 ADAM12 PCDHGB6 NDNF DGAT2 NBL1 KCTD12 SOWAHB HMX1
NEGR1 GTF2H1 KCNS3 PARP9 KLF2 DLX1 GPC6 CASKIN1 NIPAL4 WNT1 VLDLR ASIC2 NIN ZIC1 FST BAIAP2L1 DPF3 NR2F1 POU3F2 HELT HEY2 FGF20 NFIA TBC1D4 PLEKHA2
BHLHE22 NEXN CHAT LRP2 UBE2K EDARADD UNC5B MC4R ZMIZ1 SLC60A2 PDX1 CBS HSPA13 IGF2 LYPD1 ADAMTS3 NEUROG3 LIMCH1 NRCAM VPS16 NIBAN2 EGFLAM NALF2 ZNRF4 EBF3
ADGRB2 MYO5A ELFN1 DTX3L ANTXR2 PODXL PXT1 GATM KIF26B PCDHGA3 ASB3 MXI1 CHST5 RAI1 TSC22D3 CALN1 EYA4 PTH1R SKIDA1 ALK PRR15 IRX4 BNC1 STK32A CXCR4
GRM8 HMX2 NKX6-2 EPHA5 CBX2 EMILIN3 MDGA1 SHC4 EBF4 SORCS3 H2AC13 COL13A1 VSTM2B UMPS EGR4 H4C16 NELL1 DBX1 AGAP2 MN1 TOX SPHK1 ELOVL4 KCND3 PPM1L
AKIP1 VSTM2A GABRA5 ESR2 NECAB2 MECOM PLEKHO1 OR6S1 PHF7 PCDHGC4 FRMD6 SAMD5 FBN1 NFIB GREM1 KCNA2 MLLT3 ARHGEF40 TNXB NES SEMA6D HRH3 TLE1 CHST11 SOX18
IGF2BP2 NTN1 EGR3 ALX4 PROM1 HEG1 H2AC14 SIX3 PTGER4 CRABP1 H4C8 GLIS1 DAAM2 CASP7 TIAM2 BMP3 HOXC13 MAN1A2 SPTSSB MAPT
